Gene list: left atrial isomerism
Species: Mus musculus (genes given as human orthologs)
Database: Harmonizome dataset MPO Gene-Phenotype Associations
Description: In left atrial isomerism there is a bilateral small finger-shaped morphologically left atrial appendage joining the atrial chamber along a narrow front without an internal terminal crest. (Human Phenotype Ontology, HP_0011537)
Link: http://www.informatics.jax.org/searches/Phat.cgi?id=MP:0008461
Set type: phenotype
Association: gene-phenotype associations from phenotyping studies of knockout mice
Measurement: association by various assays depending on phenotype

Genes (7):
CCDC39, DNAH11, DNAH5, INVS, LEFTY1, LEFTY2, TBC1D32
